UDP-N-acetylglucosamine biosynthesis
Saccharomyces cerevisiae, YeastCyc, ConsensusPathDB

Genes (4):
- GFA1 (glutamine--fructose-6-phosphate transaminase (isomerizing) GFA1)
- GNA1 (glucosamine 6-phosphate N-acetyltransferase)
- PCM1 (phosphoacetylglucosamine mutase PCM1)
- QRI1 (UDP-N-acetylglucosamine diphosphorylase)
